# Androgen receptor signaling pathway

Organism: Homo sapiens
Source: miEAA, miRPathDB WikiPathways mature

microRNAs (163):
hsa-miR-708-5p, hsa-miR-222-3p, hsa-miR-99b-3p, hsa-let-7f-2-3p, hsa-let-7a-3p, hsa-miR-6757-5p, hsa-miR-6764-3p, hsa-miR-491-5p, hsa-miR-20a-5p, hsa-miR-591, hsa-miR-944, hsa-miR-4787-5p, hsa-miR-381-3p, hsa-miR-19a-3p, hsa-miR-1258, hsa-miR-15b-5p, hsa-miR-22-3p, hsa-let-7a-2-3p, hsa-miR-23a-3p, hsa-miR-133a-3p, hsa-miR-466, hsa-miR-18a-5p, hsa-miR-122-5p, hsa-miR-875-5p, hsa-miR-26b-5p,
hsa-miR-208b-3p, hsa-miR-149-5p, hsa-miR-3162-3p, hsa-miR-4328, hsa-miR-101-3p, hsa-miR-374b-5p, hsa-miR-181b-5p, hsa-miR-365a-3p, hsa-miR-556-5p, hsa-miR-6762-3p, hsa-miR-212-3p, hsa-miR-6859-3p, hsa-miR-6074, hsa-miR-34a-5p, hsa-miR-374a-5p, hsa-miR-663a, hsa-miR-324-5p, hsa-miR-31-5p, hsa-miR-4265, hsa-miR-20b-5p, hsa-miR-5692b, hsa-miR-1297, hsa-miR-155-5p, hsa-miR-34a-3p, hsa-miR-95-3p,
hsa-miR-4720-3p, hsa-miR-26a-5p, hsa-miR-93-5p, hsa-miR-4465, hsa-miR-138-5p, hsa-miR-4804-3p, hsa-miR-6796-5p, hsa-miR-519d-3p, hsa-miR-223-3p, hsa-miR-203a-3p, hsa-miR-6874-5p, hsa-miR-200b-3p, hsa-miR-133b, hsa-miR-185-5p, hsa-miR-23b-3p, hsa-miR-628-3p, hsa-miR-31-3p, hsa-miR-9-5p, hsa-miR-21-3p, hsa-miR-5572, hsa-miR-4783-5p, hsa-miR-200c-3p, hsa-miR-4274, hsa-miR-27a-3p, hsa-miR-625-3p,
hsa-miR-30c-5p, hsa-miR-132-3p, hsa-miR-96-5p, hsa-miR-135a-5p, hsa-miR-4296, hsa-miR-15a-5p, hsa-miR-1185-2-3p, hsa-miR-494-3p, hsa-miR-29a-3p, hsa-miR-518c-5p, hsa-miR-34c-3p, hsa-miR-6818-5p, hsa-miR-133a-5p, hsa-miR-6507-5p, hsa-miR-105-5p, hsa-miR-1183, hsa-miR-543, hsa-miR-6816-3p, hsa-miR-195-5p, hsa-miR-146a-5p, hsa-miR-142-5p, hsa-miR-4633-3p, hsa-miR-224-5p, hsa-miR-483-3p, hsa-miR-200a-3p,
hsa-miR-143-3p, hsa-miR-486-5p, hsa-miR-4789-5p, hsa-miR-21-5p, hsa-miR-326, hsa-miR-425-5p, hsa-miR-448, hsa-miR-182-5p, hsa-miR-5010-3p, hsa-miR-29c-3p, hsa-miR-2054, hsa-miR-5692c, hsa-miR-449a, hsa-miR-184, hsa-miR-6500-5p, hsa-miR-144-5p, hsa-miR-6841-5p, hsa-miR-126-3p, hsa-miR-34b-5p, hsa-miR-744-5p, hsa-miR-429, hsa-miR-125b-5p, hsa-miR-34c-5p, hsa-miR-590-5p, hsa-miR-6126,
hsa-miR-1185-1-3p, hsa-miR-199a-5p, hsa-miR-542-5p, hsa-miR-6808-3p, hsa-miR-221-3p, hsa-miR-27a-5p, hsa-miR-106a-5p, hsa-miR-369-3p, hsa-miR-604, hsa-miR-654-3p, hsa-miR-125a-5p, hsa-miR-4643, hsa-miR-6824-3p, hsa-miR-29b-3p, hsa-miR-4322, hsa-miR-106b-5p, hsa-miR-3144-3p, hsa-miR-3197, hsa-miR-205-5p, hsa-miR-17-5p, hsa-miR-100-5p, hsa-miR-3201, hsa-miR-574-3p, hsa-miR-7114-5p, hsa-miR-124-3p,
hsa-miR-300, hsa-miR-542-3p, hsa-let-7g-3p, hsa-miR-145-5p, hsa-miR-6759-5p, hsa-miR-10b-5p, hsa-miR-16-1-3p, hsa-miR-376a-5p, hsa-miR-1251-5p, hsa-miR-330-5p, hsa-miR-4791, hsa-miR-181a-5p, hsa-miR-30a-5p
